Organism: Rattus norvegicus
Source: Gene Ontology annotations
Aspect: biological process
Evidence codes: IEP expression pattern

Genes annotated directly (2):
- Sirt1 (sirtuin 1): involved in, IEP PMID:18538940
- Nos3 (nitric oxide synthase 3): involved in, IEP PMID:28145852

GO term: cellular response to rotenone
Any process that results in a change in state or activity of a cell (in terms of movement, secretion, enzyme production, gene expression, etc.) as a result of a rotenone stimulus.
Identifier: GO:1904648
Parent terms: is a cellular response to ketone; is a response to rotenone
